Curated Gene Ontology annotations of one organism
Evidence codes: IPI physical interaction

biological process involved in interaction with host (biological process, GO:0051701)
- C1 (Replication-associated protein): involved in, IPI with UniProtKB:Q0PCS3 in interaction with taxon 3702 PMID:22171001

Organism: Tomato leaf curl virus-[AU]
